# UUGGACA

Organism: Homo sapiens
Source: miEAA, miRBase Seed family mature

microRNAs (1):
- hsa-miR-4520-2-3p
